# Arsi

Organism: Mus musculus
Source: miEAA, miRTarBase mature

microRNAs (7):
- mmu-miR-290a-5p
- mmu-miR-292a-5p
- mmu-miR-466f-3p
- mmu-miR-466q
- mmu-miR-467f
- mmu-miR-669c-3p
- mmu-miR-7212-3p
